Organism: Homo sapiens
Source: Gene Ontology annotations
Aspect: cellular component
Further genes annotated only to more specific terms: 2392
Evidence codes: IDA direct assay; ISS sequence or structural similarity

Genes annotated directly (15):
- ICAM5 (intercellular adhesion molecule 5): located in, IDA PMID:10893271
- MAGI1 (membrane associated guanylate kinase, WW and PDZ domain containing 1): located in, IDA PMID:16464232
- PTEN (phosphatase and tensin homolog): located in, IDA PMID:10760291; IDA (part of glomerular endothelial cell) PMID:25007873
- CACNA1A (calcium voltage-gated channel subunit alpha1 A): located in, IDA PMID:16595610
- PROM2 (prominin 2): located in, IDA PMID:23583380
- DDN (dendrin): located in, IDA PMID:16464232
- LAPTM4B (lysosomal protein transmembrane 4 beta): located in, IDA PMID:22096579
- PDPN (podoplanin): located in, IDA PMID:20962267
- MAP1S (microtubule associated protein 1S): located in, IDA PMID:17658481
- ACTN1 (actinin alpha 1): located in, IDA PMID:16464232
- PPP1R16B (protein phosphatase 1 regulatory subunit 16B): located in, IDA (part of glomerular endothelial cell) PMID:25007873
- TULP1 (TUB like protein 1): located in, IDA PMID:16303976
- CD44 (CD44 molecule (IN blood group)): located in, IDA PMID:20962267
- AVIL (advillin): located in, ISS
- FMR1 (fragile X messenger ribonucleoprotein 1): located in, IDA PMID:15380484

GO term: cell projection
A prolongation or process extending from a cell, e.g. a flagellum or axon.
Identifier: GO:0042995
Synonyms: cellular projection
Parent terms: is a cellular anatomical structure
Child terms with annotated genes: plasma membrane bounded cell projection (2403); stereocilia tip-link density (1)
